Set: TG(18:1(11Z)/22:5(7Z,10Z,13Z,16Z,19Z)/20:4(8Z,11Z,14Z,17Z))
Species: Homo sapiens
Database: Harmonizome dataset HMDB Metabolites of Enzymes
Link: http://www.hmdb.ca/metabolites/HMDB49655
Set type: metabolite
Association: protein-metabolite associations by manual literature curation
Measurement: association by literature curation

Genes (34):
MOGAT3, MOGAT1, LPL, LIPG, DGAT2, APOC3, PLB1, CETP, MGLL, PNLIPRP2, PNLIPRP1, SLC27A1, CEL, APOA1, LIPA, APOE, P4HB, APOA4, DGAT1, PNPLA3, MOGAT2, CD36, PNLIP, LIPF, CPT1B,
PNPLA4, CES1, CPT1A, LIPE, LIPC, APOA5, CPT2, MTTP, APOB
